Terfenadine
Homo sapiens, Harmonizome dataset DrugBank Drug Targets

Link: http://www.drugbank.ca/drugs/DB00342
Set type: drug
Association: protein-drug associations by manual literature curation
Measurement: association by literature curation

Genes (15):
- CHRM2 (cholinergic receptor muscarinic 2)
- CYP2C9 (cytochrome P450 family 2 subfamily C member 9)
- KCNH2 (potassium voltage-gated channel subfamily H member 2)
- CYP3A4 (cytochrome P450 family 3 subfamily A member 4)
- CHRM3 (cholinergic receptor muscarinic 3)
- CYP3A5 (cytochrome P450 family 3 subfamily A member 5)
- CHRM5 (cholinergic receptor muscarinic 5)
- CHRM4 (cholinergic receptor muscarinic 4)
- CYP2J2 (cytochrome P450 family 2 subfamily J member 2)
- CYP3A7 (cytochrome P450 family 3 subfamily A member 7)
- ABCB1 (ATP binding cassette subfamily B member 1)
- CYP2D6 (cytochrome P450 family 2 subfamily D member 6 (gene/pseudogene))
- CHRM1 (cholinergic receptor muscarinic 1)
- HRH1 (histamine receptor H1)
- CYP2C8 (cytochrome P450 family 2 subfamily C member 8)
